GO term: flavonoid binding
Species: Sus scrofa
Database: Gene Ontology annotations
Description: Binding to a flavonoid, a compound containing two or more aromatic rings, each bearing at least one aromatic hydroxyl and connected with a carbon bridge.
Identifier: GO:0097243
Parent terms: is a binding
Aspect: molecular function
Evidence codes: IEA electronic annotation

Genes annotated directly (2):
- IP6K2 (inositol hexakisphosphate kinase 2): enables, IEA
- IPMK (inositol polyphosphate multikinase): enables, IEA
